Transcription factor: STAT6 (signal transducer and activator of transcription 6)
Species: Homo sapiens
Database: DoRothEA
Confidence scale: A (highest, curated) to E (lowest, predicted from motifs or co-expression)

Confidence A, positive mode of regulation (10):
CCL17, IL4, CISH, IRF1, RHOA, FOS, BCL2L1, SLC26A4, SOCS1, ALOX15
